Disease: Brain Abscess
Species: Mus musculus
Database: Rat Genome Database disease ontology annotations
Description: A circumscribed collection of purulent exudate in the brain, due to bacterial and other infections. The majority are caused by spread of infected material from a focus of suppuration elsewhere in the body, notably the PARANASAL SINUSES, middle ear (see EAR, MIDDLE); HEART (see also ENDOCARDITIS, BACTERIAL), and LUNG. Penetrating CRANIOCEREBRAL TRAUMA and NEUROSURGICAL PROCEDURES may also be associated with this condition. Clinical manifestations include HEADACHE; SEIZURES; focal neurologic deficits; and alterations of consciousness. (Adams et al., Principles of Neurology, 6th ed, pp712-6)
Identifier: DOID:9008595
Synonyms: Brain Abscesses; Cerebral Abscess; Cerebral Abscesses; Child Brain Abscess; Multiple Brain Abscess; Multiple Brain Abscesses
Parent terms: is a Central Nervous System Infections; is a Abscess; is a brain disease
Child terms with annotated genes: Cerebral Toxoplasmosis (1)
Evidence codes: IMP mutant phenotype; ISO sequence orthology

Genes annotated directly (2):
- Sash3 (SAM and SH3 domain containing 3): ISO from ClinVar PMID:25741868
- Tlr2 (toll-like receptor 2): IMP PMID:16239543

Further genes annotated to more specific terms (1):
Nfkb1
